GO term: axon
Species: Homo sapiens
Database: Gene Ontology annotations
Description: The long process of a neuron that conducts nerve impulses, usually away from the cell body to the terminals and varicosities, which are sites of storage and release of neurotransmitter.
Identifier: GO:0030424
Parent terms: is a neuron projection
Child terms with annotated genes: axon hillock (6); C-fiber (3); cerebellar mossy fiber (8); climbing fiber (2); main axon (72); axonal spine (1); hippocampal mossy fiber (6); distal axon (277); axon cytoplasm (61); pericellular basket (2); pinceau fiber (1); parallel fiber (2)
Aspect: cellular component
Evidence codes: IBA biological aspect of ancestor; IDA direct assay; IEA electronic annotation; IGI genetic interaction; IMP mutant phenotype; ISS sequence or structural similarity; NAS non-traceable author statement; TAS traceable author statement

Genes annotated directly (72):
- ACADM (acyl-CoA dehydrogenase medium chain): located in, IDA PMID:21237683
- ATP1A3 (ATPase Na+/K+ transporting subunit alpha 3): located in, IDA (part of pyramidal neuron; part of cerebral hemisphere; part of cerebral cortex neuropil) PMID:26224839
- AZIN2 (antizyme inhibitor 2): located in, IDA PMID:19832840; IEA
- BAG2 (BAG cochaperone 2): located in, IEA; ISS (part of hippocampal neuron) PMID:19228967
- BIN1 (bridging integrator 1): located in, IDA PMID:23399914; IEA; ISS (part of primary neuron (sensu Teleostei)) PMID:32552912
- C4A (complement C4A (Chido/Rodgers blood group)): located in, IDA PMID:26814963; IEA
- CALB1 (calbindin 1): located in, IDA (part of dentate gyrus of hippocampal formation) PMID:22796338; ISS; IEA
- CCK (cholecystokinin): is active in, IBA | located in, IEA; ISS PMID:15152034
- CCSAP (centriole, cilia and spindle associated protein): is active in, IBA | located in, IDA PMID:22493317; IEA
- CD200 (CD200 molecule): is active in, IBA | located in, IDA (part of spinal cord) PMID:19151626
- CD2AP (CD2 associated protein): located in, IEA; ISS (part of primary neuron (sensu Teleostei)) PMID:32552912
- CLDN11 (claudin 11): located in, IDA (part of neuron) PMID:30734065
- CNTN4 (contactin 4): is active in, IBA | located in, NAS PMID:14571131
- CNTNAP2 (contactin associated protein 2): located in, NAS PMID:19706678; IEA
- DOCK7 (dedicator of cytokinesis 7): located in, TAS PMID:16982419; IEA
- DST (dystonin): located in, IDA PMID:10428034; IEA
- DYRK1A (dual specificity tyrosine phosphorylation regulated kinase 1A): located in, ISS (part of pyramidal neuron; part of neocortex; part of cholinergic neuron)
- GABRD (gamma-aminobutyric acid type A receptor subunit delta): part of, IEA
- GARS1 (glycyl-tRNA synthetase 1): located in, IDA PMID:17035524; IEA
- GDPD5 (glycerophosphodiester phosphodiesterase domain containing 5): part of, IEA
- GHRL (ghrelin and obestatin prepropeptide): located in, IDA PMID:17113048
- GRM2 (glutamate metabotropic receptor 2): located in, ISS (part of cerebral cortex); IEA
- GRM3 (glutamate metabotropic receptor 3): located in, ISS (part of cerebral cortex); IEA
- GSK3B (glycogen synthase kinase 3 beta): is active in, IBA | located in, ISS
- HTT (huntingtin): is active in, IBA | located in, IDA PMID:7748555; IEA
- KIF13B (kinesin family member 13B): located in, IDA PMID:20194617; IEA
- L1CAM (L1 cell adhesion molecule): is active in, IBA | located in, IDA PMID:20621658; IEA
- LLGL1 (LLGL scribble cell polarity complex component 1): colocalizes with, ISS | located in, IEA
- LRRK2 (leucine rich repeat kinase 2): located in, IDA PMID:17120249; ISS; IEA
- LRRTM1 (leucine rich repeat transmembrane neuronal 1): located in, IDA PMID:17667961
- MAP1A (microtubule associated protein 1A): located in, ISS (part of sensory neuron of dorsal root ganglion); ISS (part of spinal cord mantle layer; existence overlaps spinal cord development)
- MAP1B (microtubule associated protein 1B): located in, ISS (part of white matter); ISS (part of sensory neuron of dorsal root ganglion); IEA
- MAP4 (microtubule associated protein 4): is active in, IBA | located in, ISS (part of sensory neuron of dorsal root ganglion)
- MAP7 (microtubule associated protein 7): located in, ISS (part of sensory neuron of dorsal root ganglion)
- MAP9 (microtubule associated protein 9): located in, ISS (part of sensory neuron of dorsal root ganglion); IEA
- MAPK8 (mitogen-activated protein kinase 8): located in, ISS (existence overlaps protein phosphorylation) PMID:22683681
- MAPT (microtubule associated protein tau): is active in, IBA | located in, NAS PMID:26363795; TAS (part of neuron; part of brain) PMID:28386764; IDA PMID:8642405; IEA
- MME (membrane metalloendopeptidase): located in, IGI with UniProtKB:Q61391 (part of dentate gyrus of hippocampal formation) PMID:14749444; ISS; IEA
- MUL1 (mitochondrial E3 ubiquitin protein ligase 1): located in, IMP PMID:24898855
- MYO1D (myosin ID): located in, ISS (part of Purkinje cell layer of cerebellar cortex; part of sciatic nerve); IEA
- NEFH (neurofilament heavy chain): is active in, IBA | located in, TAS PMID:14662745; IEA
- NEFL (neurofilament light chain): is active in, IBA | located in, IDA PMID:14662745; IEA
- NEFM (neurofilament medium chain): is active in, IBA | located in, TAS PMID:14662745; IEA
- NF1 (neurofibromin 1): located in, IDA PMID:1550670
- NRP1 (neuropilin 1): is active in, IBA | located in, ISS (part of retinal ganglion cell; part of optic chiasma); IEA
- PINK1 (PTEN induced kinase 1): located in, IDA (part of neuron; part of brain) PMID:16702191
- PPT1 (palmitoyl-protein thioesterase 1): located in, IDA PMID:12483688
- PRKAA1 (protein kinase AMP-activated catalytic subunit alpha 1): located in, ISS (part of hippocampal neuron); IEA
- PRKAA2 (protein kinase AMP-activated catalytic subunit alpha 2): located in, ISS (part of hippocampal neuron); IEA
- RAB3A (RAB3A, member RAS oncogene family): is active in, IBA | located in, ISS (part of hippocampal neuron); IEA
- RAB5A (RAB5A, member RAS oncogene family): is active in, IBA | located in, ISS (part of hippocampal neuron)
- RIN3 (Ras and Rab interactor 3): located in, IEA; ISS (part of basal forebrain; part of cholinergic neuron) PMID:32552912
- RUFY3 (RUN and FYVE domain containing 3): is active in, IBA | located in, ISS
- SACS (sacsin molecular chaperone): located in, TAS PMID:19208651
- SCN10A (sodium voltage-gated channel alpha subunit 10): located in, ISS (part of skin epidermis; part of dorsal root ganglion; part of sensory neuron of dorsal root ganglion); IEA
- SCN11A (sodium voltage-gated channel alpha subunit 11): located in, ISS (part of skin epidermis; part of dorsal root ganglion; part of sensory neuron of dorsal root ganglion); IEA
- SCN2A (sodium voltage-gated channel alpha subunit 2): located in, TAS PMID:16652168
- SCN8A (sodium voltage-gated channel alpha subunit 8): located in, ISS (part of skin epidermis; part of dorsal root ganglion; part of sensory neuron of dorsal root ganglion); IEA
- SCN9A (sodium voltage-gated channel alpha subunit 9): located in, ISS (part of skin epidermis; part of dorsal root ganglion; part of sensory neuron of dorsal root ganglion); IEA
- SEMA6A (semaphorin 6A): located in, NAS PMID:10993894
- SETX (senataxin): located in, IDA PMID:21576111; IEA
- SLC1A1 (solute carrier family 1 member 1): located in, ISS (part of hippocampal neuron; part of CA1 field of hippocampus; part of asymmetric synapse; part of hippocampal neuron; part of CA3 field of hippocampus)
- SLC6A1 (solute carrier family 6 member 1): is active in, IBA | located in, ISS (part of hippocampal formation; part of hippocampal neuron; existence overlaps juvenile stage); ISS (part of CA1 field of hippocampus; part of hippocampal neuron; part of CA3 field of hippocampus; part of hippocampal neuron); IEA
- SLC6A3 (solute carrier family 6 member 3): located in, IDA PMID:12958153; IEA
- SLC8A1 (solute carrier family 8 member A1): is active in, IBA | located in, ISS (part of trigeminal ganglion; part of neuron)
- SLC8A2 (solute carrier family 8 member A2): is active in, IBA | located in, ISS (part of skin epidermis; part of dorsal root ganglion; part of sensory neuron of dorsal root ganglion); ISS (part of trigeminal ganglion; part of neuron)
- SLC8A3 (solute carrier family 8 member A3): is active in, IBA | located in, ISS (part of trigeminal ganglion; part of neuron); IEA
- SNCA (synuclein alpha): located in, IDA PMID:12958153; IEA
- SPAST (spastin): located in, IDA PMID:15269182; IEA
- SYT11 (synaptotagmin 11): is active in, IBA | located in, ISS (part of hippocampal neuron); IEA
- TAOK2 (TAO kinase 2): located in, IEA; ISS (part of cerebral cortex neuron; existence overlaps axon extension involved in axon guidance; existence overlaps peptidyl-serine phosphorylation) PMID:22683681
- TUBB3 (tubulin beta 3 class III): located in, ISS (part of hippocampal neuron; part of sensory neuron of dorsal root ganglion); IEA

Genes annotated directly: located in, ISS; IEA (52):
ADAM22, ADCY8, ALCAM, ALDH1A1, APP, ATCAY, ATOH7, ATP7A, CDH2, CDK5, COBL, CPT1C, CTNNA2, DAB2IP, DHX36, DIP2B, DRD2, DSP, DTNBP1, ELAVL4, EPHA4, EPHA5, EPHB2, FGF13, FMR1,
GPER1, HDAC6, IGHMBP2, JUP, KCNA2, KCNC2, LRP2, MAPK8IP3, MTMR2, OLFM1, OPRM1, PAK1, PRICKLE2, PRSS12, PTPRS, RNF6, RTN4RL2, SEPTIN14, SEPTIN4, SHTN1, SLC18A2, SLC38A7, SRCIN1, SYAP1, TGFB2,
UHMK1, ZPR1

Genes annotated directly: located in, IEA (200):
ABR, ADAM10, ADAM11, ADAM21, ADCY10, ADCY9, ADNP, ADORA2A, AMIGO1, ANK3, AP3D1, AQP1, ARL8A, ARL8B, ATAT1, ATG16L1, ATG5, ATL1, ATP1A1, ATP6AP2, AVIL, BACE1, BCAR1, BCR, BDNF,
BTBD8, C4B, C9orf72, CADM1, CADM2, CALCA, CASR, CBL, CFL1, CHRNA10, CLCN2, CNR1, CORO1A, CPEB4, CREB1, CRYAB, CYP17A1, DCC, DGKI, DISC1, DLG2, DLG4, DMD, DVL1, ELFN1,
EMX2, EPHB1, EVX1, FAM168B, FKBP15, FKBP4, FLRT3, FXR1, FZD3, FZD5, GABRA2, GABRG2, GAD1, GAD2, GAP43, GDI1, GFRA1, GLDN, GPM6A, GRIK2, GRIPAP1, HAP1, HOMER1, HPCA, HTR2A,
IGF2BP1, IGSF9B, IL1RAPL1, IL31RA, INPP5F, IQCJ-SCHIP1, IRX3, ITGA2, KATNB1, KCNA1, KCNA6, KCNAB2, KCNC1, KCNC3, KCNH1, KCNK2, KCNK4, KIF20B, KIF21A, KIF21B, KLHL20, KLHL24, LGI3, LMTK3, LPAR3,
LRFN3, LRP8, MACO1, MADD, MAF1, MAP2K1, MAP3K12, MAP7D2, MAPK8IP1, MAST1, MINK1, MT3, MYCBP2, MYH10, MYH14, MYO6, N4BP3, NAV2, NCAM2, NCS1, NDEL1, NECAB2, NECTIN1, NECTIN3, NEK3,
NGDN, NMNAT2, NMNAT3, NRGN, NRN1L, NTNG2, NTSR1, OPHN1, OPN4, P2RX3, PAFAH1B1, PALM, PALS1, PENK, PLXND1, PPFIA1, PPFIA2, PRKN, PRRT2, PSEN1, PTPRN, PUM1, PVALB, RGS7BP, ROBO1,
ROGDI, RTN4R, SARM1, SBF2, SCN1A, SCN1B, SCN2B, SEPTIN11, SEPTIN8, SERPINF1, SH2D3C, SIGMAR1, SLC1A2, SLC38A1, SLC38A2, SLC38A8, SLC4A10, SMN1, SMURF1, SNAP25, SNCG, SPTA1, SPTBN4, STAU2, STMN2,
STMN3, STMN4, STX1A, STX1B, STXBP1, SYN1, TANC2, TENM3, TERF2, TGFB1, TMEM151A, TMEM230, TPGS1, TRIM46, TRPA1, TRPM1, TRPV2, TXNRD2, UCN, UCN3, UNC5C, VPS16, WDFY3, WDR47, ZNF804A

Genes annotated directly: is active in, IBA (56):
ACTB, ACTBL2, ACTG1, ACTL8, BOC, BSG, CALCR, CAMK2A, CAMK2B, CAMK2D, CAMK2G, CHRFAM7A, CHRNA7, CIB1, CNTF, CNTN1, CNTN5, CNTN6, COMT, DCTN1, DSCAML1, EMB, FEZ2, GSK3A, HCN3,
HMCN2, IGF1R, INSR, INSRR, KIF1B, KIF1C, MAP2, MYOT, MYPN, NEXN, NFASC, NPTN, NTRK3, PCLO, POTEE, POTEF, POTEI, POTEJ, POTEKP, PTK7, RAP1GAP2, RET, ROBO4, ROR2, SEMA3A,
SYT13, SYT2, SYT5, SYT7, SYT8, UNC80

Genes annotated directly: is active in, IBA | located in, ISS; IEA (10):
- ADGRL1 (adhesion G protein-coupled receptor L1)
- ADGRL3 (adhesion G protein-coupled receptor L3)
- DSCAM (DS cell adhesion molecule)
- KCNA4 (potassium voltage-gated channel subfamily A member 4)
- KCNB1 (potassium voltage-gated channel subfamily B member 1)
- NTRK2 (neurotrophic receptor tyrosine kinase 2)
- SSNA1 (SS nuclear autoantigen 1)
- TMEM108 (transmembrane protein 108)
- VIM (vimentin)
- VSTM5 (V-set and transmembrane domain containing 5)

Genes annotated directly: is active in, IBA | located in, IEA (25):
BSN, CNTN2, FEZ1, HCN1, HCN2, HCN4, IGSF9, KCNA3, KIF1A, MAP6, NRCAM, NRP2, NTRK1, OMP, PALLD, PRPH, RAP1GAP, ROBO3, ROR1, SLC5A7, SLC6A2, SPG11, SYT1, SYT4, TH

Genes annotated directly: located in, ISS (9):
- CDK5R1 (cyclin dependent kinase 5 regulatory subunit 1)
- CPNE6 (copine 6)
- GRIK3 (glutamate ionotropic receptor kainate type subunit 3)
- GRM7 (glutamate metabotropic receptor 7)
- KIRREL3 (kirre like nephrin family adhesion molecule 3)
- LDLRAP1 (low density lipoprotein receptor adaptor protein 1)
- PARK7 (Parkinsonism associated deglycase)
- PTPRO (protein tyrosine phosphatase receptor type O)
- ZFYVE27 (zinc finger FYVE-type containing 27)

Genes annotated directly: is active in, IEA (5):
BMPR2, BORCS5, MDGA1, NLGN2, PLEC

Shown not to apply (1):
- NCDN (neurochondrin): located in, ISS

Complexes and other annotated entities (1):
- Amyloid-beta protein 40/42 oligomeric complex: located in, IGI with APP, UniProtKB:Q61391 (part of CA1 field of hippocampus; part of dentate gyrus of hippocampal formation) PMID:16636059

Further genes annotated to more specific terms (231):
AAK1, ABI1, ABITRAM, ABL1, ACTR10, ADORA1, ADRA2A, ALS2, AMFR, ANG, ANK1, AP1S1, AP3B1, AP3B2, AP3M1, AP3M2, AP3S1, AP3S2, APBB1, APBB2, ARHGAP4, ARMC10, ARMCX1, ARMCX2, ARMCX3,
ARMCX6, ARPC3, ATP2B3, AUTS2, BASP1, BLOC1S1, BLOC1S2, BLOC1S3, BLOC1S4, BLOC1S5, BLOC1S6, BRSK1, BRSK2, C1QL1, CABP4, CACNG2, CACNG7, CAD, CALB2, CALM1, CALM2, CALM3, CBARP, CCDC120, CDH8,
CDK5R2, CDKL5, CHRM1, CLASP2, CLDN5, CNGA3, CNGB1, CNTNAP1, COPA, COPG2, CPLX1, CPLX2, CPLX3, CPLX4, CRHBP, CRHR2, CRMP1, CRTAC1, CSNK1E, CTSZ, CTTN, CXADR, CYTH2, DAG1, DAGLA,
DBN1, DCTN2, DLG1, DNM2, DPYSL3, DYNC1H1, DYNLL1, EEA1, ELK1, ENO2, EPB41L3, EPS8, ERC2, ERMN, EXOC3, EXOC4, EXOC6, EXOC7, EXOC8, FLNA, FRMD7, FSCN1, FSCN3, GABBR1, GHRH,
GIT1, GNRH1, GOT1, GPRIN1, GRIN1, HAPLN2, HIF1A, HSBP1, HSP90AA1, HSP90AB1, HSPB1, IGSF3, IL10RA, INPP5J, ITGA4, ITSN1, KCNAB1, KCNC4, KCNQ2, KCNQ3, KIF3A, KIF3B, KIF4A, KIF5A, KIF5B,
KIF5C, KIFC2, KLC1, LAMP5, LGI1, LMTK2, LRIG2, LRRC4B, LRRC7, MAG, MBP, MGARP, MICAL1, MPP4, MYO5A, MYO9A, MYOC, NAPA, NAPB, NAV1, NCMAP, NDRG2, NETO1, NFIB, NGEF,
NGFR, NMU, NOS1, NPFF, NPY, NRSN1, NRXN1, NTS, OPA1, OPRD1, OPRK1, OTX2, OXT, PACSIN1, PARD3, PCDHGB1, PPP1R9B, PREX1, PRKCB, PRKCG, PRKCZ, PRNP, PTBP2, PTCH1, PTK2B,
RAB21, RAB27B, RAC3, RASGRF1, ROBO2, SCGN, SEPTIN6, SHANK2, SIRT2, SLC17A7, SLC17A8, SLC18A1, SLC18A3, SLC2A13, SLC30A3, SLC32A1, SLC4A8, SLITRK1, SNAPIN, SNCB, SOD1, SPOCK1, SPTAN1, SPTBN1, SRSF10,
SSH1, STX3, SYBU, SYNJ1, SYP, TACR3, TANC1, TBC1D24, TENM2, THY1, TIAM2, TNN, TOR1A, TPBG, TPRG1L, TPX2, TRAK1, TRAK2, TRPC5, TRPV4, TSHZ3, TSPOAP1, TUBB4A, TWF2, UNC13A,
UNC13B, UNC13C, USH2A, USP9X, WHRN, ZC3H14
